# Congenital myotonic dystrophy

Organism: Homo sapiens
Source: Enrichr library Rare Diseases AutoRIF ARCHS4 Predictions
Set type: genes associated with a disease
Resource: https://amp.pharm.mssm.edu/geneshot/

Genes (200):
AC013461.1, ACO2, ACTA1, ACTN2, ACTN3, ADPRHL1, ADSS1, AGL, ALDH4A1, ALPK3, AMPD1, ANKRD2, ANKRD23, APOBEC2, ASB10, ASB2, ASB5, ATP2A1, ATP2A2, BIN1, BTBD1, C10orf71, CA3, CACNA1S, CACNG1,
CALML6, CAND2, CAP2, CASQ1, CASQ2, CAVIN4, CH17-472G23.4, CKM, CKMT2, CLIC5, CLUH, CMYA5, COQ8A, CORO6, COX6A2, CRAT, CSRP3, DCAF6, DES, DHRS7C, DUSP13B, DUSP3, EHBP1L1, ENO3, FBP2,
FBXO40, FHL1, FHL3, FITM1, FXYD1, FYCO1, GPD1L, GYS1, HHATL, HJV, HRC, HSPB2-C11orf52, HSPB6, HSPB7, HSPB8, ILRUN, ITGA7, JPH1, JPH2, KCNJ12, KIF13A, KIF1C, KLHL31, KLHL38, KLHL40,
KLHL41, LDB3, LDHD, LMOD2, LRRC14B, LRRC2, LRRC20, LRRC39, MAP4, MAPKAPK2, MB, MEF2D, MFN2, MYADML2, MYBPC1, MYBPC2, MYF6, MYH1, MYH2, MYH7, MYL1, MYL11, MYL3, MYLK2, MYO18A,
MYO18B, MYOM1, MYOM2, MYOM3, MYOT, MYOZ1, MYOZ2, MYPN, NEB, NFE2L1, NMRK2, NOP9, NRAP, NT5C1A, OBSCN, OGDH, OPTN, PACSIN3, PDE4DIP, PDLIM3, PEBP4, PERM1, PFKFB1, PGAM2, PGM1,
PHKA1, PLEKHM2, PLN, PLPP7, PPDPFL, PPP1R12B, PPP1R3A, PPP1R3C, PRKACA, PRKAG3, PROB1, PTP4A3, PYGM, RBM24, RP11-766F14.2, RP5-966M1.6, RPL3L, RPL7P3, RTN2, RYR1, S100A1, SCN4A, SEMA6C, SGCA, SGCG,
SH3BGR, SHISA4, SLC25A4, SLC41A1, SLN, SMCO1, SMPX, SMTNL1, SMTNL2, SMYD1, SNTA1, SPEG, SRL, STAC3, STBD1, STYXL2, SVIL, SYNM, SYNPO, SYNPO2L, SYPL2, TAOK2, TCAP, TCEA3, TMEM38A,
TMEM52, TMOD4, TNNC1, TNNC2, TNNI1, TNNI2, TNNT1, TNNT3, TPM2, TRDN, TRIM54, TRIM63, TRIP10, TTN, TXLNB, UCP3, UNC45B, USP13, VGLL2, VWA8, WI2-1896O14.1, XIRP1, XIRP2, YBX3, ZBTB47
